Metabolic reprogramming in pancreatic cancer
Homo sapiens, Harmonizome dataset WikiPathways Pathways 2024

Link: https://www.wikipathways.org/pathways/WP5220.html
Set type: pathway
Association: protein-pathway associations from curated pathways
Measurement: association by literature curation

Genes (42):
ACLY, BCAT2, BCKDHA, CARM1, CS, DLAT, DLD, FASN, GFPT1, GLS2, GLUD1, GNPNAT1, GOT1, GOT2, GPI, GPT, HK1, HK2, HMGCR, HMGCS2, KRAS, LDHA, LDLR, MDH1, ME1,
PDHA1, PDHB, PDHX, PFKL, PGM3, PKM, RPE, RPIA, SLC16A1, SLC16A4, SLC1A5, SLC2A1, SLC43A1, SLC7A5, SOAT1, TP53, UAP1
